PIRINIXIC ACID
Homo sapiens, Probes & Drugs

Targets (19):
- PPARA (peroxisome proliferator activated receptor alpha): agonist, inhibitor; biochemical pActivity 5.3; cellular pActivity 5.42
- ALOX15 (arachidonate 15-lipoxygenase): biochemical pActivity 4.7
- KMT2A (lysine methyltransferase 2A): biochemical pActivity 4.4
- ABCC4 (ATP binding cassette subfamily C member 4 (PEL blood group)): cellular pActivity 4.35
- KDM4E (lysine demethylase 4E): biochemical pActivity 4.4
- PPARG (peroxisome proliferator activated receptor gamma): biochemical pActivity 4.53; cellular pActivity 5.04
- CYP3A4 (cytochrome P450 family 3 subfamily A member 4): biochemical pActivity 4.95
- PPARD (peroxisome proliferator activated receptor delta): biochemical pActivity 5.15
- AKR1B1 (aldo-keto reductase family 1 member B): biochemical pActivity 5.55
- MEN1 (menin 1): biochemical pActivity 4.4
- HPGD (15-hydroxyprostaglandin dehydrogenase): biochemical pActivity 4.6
- CYP2D6 (cytochrome P450 family 2 subfamily D member 6 (gene/pseudogene)): biochemical pActivity 5.5
- ALDH1A1 (aldehyde dehydrogenase 1 family member A1): biochemical pActivity 4.42
- RXRG (retinoid X receptor gamma): biochemical pActivity 4.51
- SMN1 (survival of motor neuron 1, telomeric): biochemical pActivity 4.85
- ABCB11 (ATP binding cassette subfamily B member 11): biochemical pActivity 4.12; cellular pActivity 4.0
- FBXO3 (F-box protein 3): biochemical pActivity 4.6
- RXRB (retinoid X receptor beta): biochemical pActivity 4.89
- RXRA (retinoid X receptor alpha): biochemical pActivity 5.46
